Organism: Mus musculus
Source: miEAA, GO Annotations indirect mature

microRNAs (9):
mmu-miR-1a-3p, mmu-miR-24-3p, mmu-miR-301b-3p, mmu-miR-340-5p, mmu-miR-343, mmu-miR-344d-3p, mmu-miR-344e-3p, mmu-miR-3473c, mmu-miR-410-3p

microRNA set: regulation of high voltage-gated calcium channel activity (GO:1901841)
